Transcription factor: SAFB (scaffold attachment factor B)
Species: Homo sapiens
Database: ChEA3, ARCHS4 co-expression library
Content: the 300 genes whose expression follows the factor's most closely across public RNA-seq samples

Co-expressed genes (300):
HNRNPM, LMNB1, ILF3, NUCLEOLIN, UBTF, U2AF2, TAF15, FUS, SRRT, HNRNPA2B1, PRRC2A, ACIN1, LMNB2, HNRNPUL1, TRIM28, HNRNPU, SERBP1, HNRNPL, DAZAP1, YBX1, SSRP1, HNRNPUL2-BSCL2, CCAR2, INCENP, RAVER1,
ANP32A, CHERP, SF1, PES1, CARM1, RCC2, MTA1, EIF4G1, HNRNPAB, HIRA, SART1, SFPQ, SNRNP70, HCFC1, PABPC1, SF3A2, SUPT6H, PBX2, KIFC1, PRKCSH, XAB2, SRSF1, EIF3A, SRRM2, TCF3,
VARS1, HNRNPD, NONO, SF3B2, SF3A1, HNRNPK, PRPF8, ATAD3A, UPF1, POM121, KDM5C, CNOT3, EEF2, MAZ, POLD1, DCAF15, POLR2A, PRPF19, MDC1, PPP6R1, GTF3C1, MTA2, GATAD2A, CHD4, ATXN2L,
PARP1, GLYR1, BAG6, HNRNPA3, SRCAP, ANAPC2, SMG5, CPSF1, RNF40, PSMD3, NOC2L, SNRNP200, CLASRP, CPSF7, CIZ1, SREBF2, CAD, NACC1, STIP1, TACC3, CLUH, MYBBP1A, TMEM259, HNRNPA1, HMGN1,
GCN1, DDX23, PRR12, EWSR1, USP5, POLRMT, RAB35, PPP1R9B, LONP1, SMC1A, WDR5, EIF3B, KMT2B, H2AX, NEURL4, REXO1, DHX38, INTS1, FBXL19, ATXN7L3, GANAB, SMARCB1, EIF3C, DDX54, KPNB1,
EIF4H, ZNF598, PHRF1, SYMPK, STRN4, CHAF1A, TRRAP, SETD1A, DHX37, HDGF, KHSRP, LIG1, SCAF1, GIGYF1, FUBP3, PRMT1, KMT2D, NDOR1, LSM14A, UBA1, SCRIB, LENG8, EIF5A, PKN1, SMARCA4,
DDX42, ERF, NUP210, MCM5, PPM1G, PELP1, CSNK1G2, TMEFF1, HNRNPH3, NELFB, PRRC2B, CIC, HMGA1, TAOK2, NCAPD2, ARHGDIA, NOP9, ZNF512B, MYBL2, TELO2, GTF2I, DBN1, SMARCC1, USP19, STK11,
CHD3, NSUN2, PLCG1, SAFB2, LARP1, TTLL12, FAM168B, SNRPA, AKAP8L, HNRNPUL2, SZRD1, UBAP2L, HDAC1, TRAF7, BOP1, PFKL, MEN1, EDC4, PABPC4, ARFGAP1, PKM, NOP14, INPPL1, PCNX3, ALYREF,
LDB1, SGTA, DNM2, DDX11, RBM14, RECQL4, THOP1, SEPTIN9, FSCN1, DOT1L, DHX9, SDF4, CMTR1, LSM14B, CALR, SKI, KDM1A, ANKRD52, SBF1, CHTF18, CHMP4B, ATP13A1, CAPRIN1, RANGAP1, CDK11B,
E2F1, PRPF6, TFDP1, FKBP4, FBRS, INO80E, SND1, ABL1, CCT7, POLE, MOGS, DDX39B, SNAPC4, ATN1, WDR6, RCC1, NMTRS-TGA3-1, IGHD1-1, IGHD1-14, IGHD1-20, IGHD1-26, IGHD1-7, IGHD1OR15-1A, IGHD1OR15-1B, IGHD2-21,
IGHD4-11, IGHD4-17, IGHD4-23, IGHD4-4, IGHD4OR15-4A, IGHD4OR15-4B, IGHD5-12, IGHD5-18, IGHD5-24, IGHD5-5, IGHD5OR15-5A, IGHD5OR15-5B, IGHD6-13, IGHD6-19, IGHD6-25, IGHD6-6, IGHD7-27, IGHVIII-22-2, TRBD1, TRDD1, TRDD2, TRDD3, ELOCP4, TRIM60P10Y, SMG7,
HNRNPA3P6, DNAJC11, KRTAP5-14P, HK1, TSPY21P, IGHD3OR15-3A, IGHD3OR15-3B, ELOCP13, FLII, HTATSF1, YWHAEP2, KLF16, PDAP1, OGFR, TSPY16P, MTND3P3, AARS1, ZNF777, ACTR2, MCM4, TNPO2, IGHD2OR15-2A, IGHD2OR15-2B, ARHGEF2, SMPD4
